Organism: Homo sapiens
Source: Enrichr library HuBMAP ASCTplusB augmented 2022
Set type: marker genes of a cell type
Resource: https://hubmapconsortium.github.io/ccf-asct-reporter/

Genes (105):
CD74, IL3RA, ITGAE, ITGAM, ITGAX, RP11-270B14.1, RP11-270C12.3, RP11-270F18.2, RP11-270L13.1, RP11-270M14.1, RP11-271C24.3, RP11-271K11.1, RP11-271K11.5, RP11-271K11.6, RP11-272G22.1, RP11-272G22.2, RP11-272G22.3, RP11-272J7.6, RP11-272L13.2, RP11-272L13.4, RP11-272M24.2, RP11-272P10.3, RP11-273P3.1, RP11-274B18.3, RP11-274B21.1,
RP11-274B21.12, RP11-274B21.13, RP11-274B21.2, RP11-274B21.3, RP11-274B21.4, RP11-274B21.5, RP11-274E6.1, RP11-274E7.1, RP11-274E7.2, RP11-274J15.2, RP11-281B1.2, RP11-281H11.2, RP11-281J9.1, RP11-281O15.2, RP11-281O15.5, RP11-281O15.7, RP11-281P11.1, RP11-282M16.1, RP11-282M24.1, RP11-283C24.2, RP11-284B18.3, RP11-284H12.1, RP11-284L19.1, RP11-285A15.1, RP11-285M22.2,
RP11-286B5.1, RP11-286H14.1, RP11-286H14.2, RP11-286H14.4, RP11-286N22.8, RP11-287D1.3, RP11-287F9.1, RP11-287J9.1, RP11-288C17.1, RP11-288C17.3, RP11-288D15.1, RP11-288E14.2, RP11-288G3.3, RP11-288G3.4, RP11-288H12.3, RP11-288K12.1, RP11-289A15.1, RP11-289E15.1, RP11-289I10.2, RP11-289I10.3, RP11-289K10.1, RP11-28B23.1, RP11-28O3.1, RP11-28P17.3, RP11-290D2.5,
RP11-290H9.2, RP11-290I21.2, RP11-290L1.4, RP11-290L1.6, RP11-290L1.7, RP11-290L7.3, RP11-290L7.5, RP11-290O12.1, RP11-290P14.2, RP11-291C6.1, RP11-291H24.1, RP11-291L19.1, RP11-291L22.9, RP11-291O7.1, RP11-292B8.2, RP11-292I17.1, RP11-292K15.1, RP11-292K15.2, RP11-293A21.2, RP11-293B20.2, RP11-293B7.1, RP11-293D9.2, RP11-293F5.8, RP11-293G6__B.8, RP11-293I14.2,
RP11-293K19.1, RP11-294C11.1, RP11-294C11.10, RP11-294C11.11, RP11-294C11.3

Gene set: Dendritic cell - Large Intestine
